RBM23 (Homo sapiens): relations recorded in curated interaction databases

RBM23 interacts with ACOT2 (BioGRID) [PMID 26186194, 33961781]; AHCYL1 (BioGRID) [PMID 33961781]; AHCYL2 (IntAct/BioGRID) [PMID 26186194, 28514442, 33961781]; ANKHD1 (IntAct/BioGRID) [PMID 26186194, 28514442, 33961781]; ANKRD17 (BioGRID) [PMID 26186194]; ANLN (BioGRID) [PMID 31586073]; APOBEC3C (BioGRID) [PMID 33961781]; BHLHA15 (IntAct/BioGRID) [PMID 28514442, 33961781]; BHLHE40 (IntAct/BioGRID) [PMID 25416956]; CDK6 (IntAct/BioGRID) [PMID 22094256]; CDX1 (IntAct/BioGRID) [PMID 28514442, 33961781]; CEP126 (BioGRID/HPRD) [PMID 16169070]; CHCHD10 (IntAct/BioGRID) [PMID 28514442, 33961781]; CHCHD2 (BioGRID) [PMID 33961781]; CHERP (IntAct/BioGRID) [PMID 22365833]; CHMP4B (BioGRID) [PMID 31586073]; CHST8 (IntAct/BioGRID) [PMID 26186194, 28514442]; CIT (BioGRID) [PMID 31586073]; CLEC3A (IntAct/BioGRID) [PMID 28514442, 33961781]; DBNL (IntAct/BioGRID) [PMID 26186194, 28514442, 33961781]; DCAF15 (BioGRID) [PMID 34420308]; DDX21 (BioGRID) [PMID 33961781]; DDX54 (BioGRID) [PMID 33961781]; DIS3 (IntAct/BioGRID) [PMID 26186194, 28514442, 33961781]; ECT2 (BioGRID) [PMID 31586073].
RBM23 interacts with EP300 (BioGRID) [PMID 33742100]; ESR1 (BIND/IntAct/BioGRID/HPRD) [PMID 15694343, 31527615]; ESR2 (BioGRID) [PMID 29509190]; EZH1 (BioGRID) [PMID 33961781]; FAM9B (IntAct/BioGRID) [PMID 25416956]; FARP1 (HPRD) [PMID 16169070]; FBL (IntAct/BioGRID) [PMID 26186194, 28514442]; FBXO7 (BioGRID) [PMID 27503909]; GNLY (BioGRID) [PMID 33961781]; GTF3C1 (BioGRID/HPRD) [PMID 16169070]; H1-7 (BioGRID) [PMID 33961781]; H2AB2 (BioGRID) [PMID 33961781]; H2AB3 (BioGRID) [PMID 33961781]; HNF4A (BIND) [PMID 14988562]; HNRNPCL2 (BioGRID) [PMID 33961781]; JMJD6 (IntAct/BioGRID) [PMID 21555454, 28514442, 33961781]; KHDC4 (BioGRID) [PMID 32296183]; KIF14 (BioGRID) [PMID 31586073]; KIF20A (BioGRID) [PMID 31586073]; LINC02910 (BioGRID) [PMID 33961781]; LRRC1 (IntAct/BioGRID) [PMID 26186194, 28514442, 33961781]; LUC7L (IntAct/BioGRID) [PMID 26186194, 28514442, 33961781]; MAGEA11 (IntAct/BioGRID) [PMID 25416956]; MAGEB2 (BioGRID) [PMID 33961781]; MAGED1 (IntAct/BioGRID) [PMID 25416956].
RBM23 interacts with MED31 (BioGRID/HPRD) [PMID 16169070]; NAA10 (IntAct/BioGRID) [PMID 26186194, 28514442, 33961781]; NOM1 (BioGRID) [PMID 33961781]; OGT (BioGRID) [PMID 32994395]; ONECUT1 (BIND) [PMID 14988562]; PDHA1 (IntAct/BioGRID) [PMID 29128334]; PGR (BIND/BioGRID/HPRD) [PMID 15694343]; POLA2 (BioGRID) [PMID 16169070]; PRM2 (BioGRID) [PMID 33961781]; PRMT5 (IntAct/BioGRID) [PMID 22365833, 23455924]; PRP4K (IntAct) [PMID 15452250]; PRR20A (BioGRID) [PMID 32296183]; PRR20B (BioGRID) [PMID 32296183]; PRR20C (BioGRID) [PMID 32296183]; PRR20D (BioGRID) [PMID 32296183]; PRR20E (BioGRID) [PMID 32296183]; PTN (BioGRID/HPRD) [PMID 16169070]; QKI (IntAct/BioGRID) [PMID 22365833]; RAF1 (BioGRID) [PMID 35271311, 36244648]; RBFOX2 (IntAct/BioGRID) [PMID 22365833]; RBM25 (IntAct/BioGRID) [PMID 22365833]; RBM39 (IntAct/BioGRID) [PMID 22365833, 28302793]; RBM4 (IntAct/BioGRID) [PMID 22365833]; RIPPLY2 (IntAct/BioGRID) [PMID 28514442, 33961781]; RNASEH1 (BioGRID) [PMID 33961781].
RBM23 interacts with RNH1 (BioGRID) [PMID 33961781]; RPA1 (BioGRID/HPRD) [PMID 16169070]; RPL10 (BioGRID) [PMID 33961781]; RSRP1 (IntAct/BioGRID) [PMID 28514442]; SCRIB (IntAct/BioGRID) [PMID 26186194, 28514442, 33961781]; SRPK1 (IntAct/BioGRID) [PMID 23602568]; SRPK2 (IntAct/BioGRID) [PMID 22365833, 23602568, 33961781]; SRPK3 (BioGRID) [PMID 33961781]; SRRM1 (BioGRID) [PMID 16159877]; SRSF4 (BioGRID) [PMID 33961781]; SRSF6 (BioGRID) [PMID 33961781]; TFF1 (BIND) [PMID 15694343]; TNFRSF13B (IntAct/BioGRID) [PMID 28514442, 33961781]; TNFSF12 (BioGRID) [PMID 33961781]; TRIM27 (IntAct/BioGRID) [PMID 25416956]; TRIM67 (BioGRID) [PMID 36215168]; TUBA4A (BioGRID/HPRD) [PMID 16169070]; VCP (BioGRID) [PMID 23383273]; YBX1 (BioGRID) [PMID 33961781]; ZNF579 (IntAct/BioGRID) [PMID 26186194, 28514442, 33961781]; ZNF653 (BioGRID) [PMID 33961781].